# ATP export

Organism: Xenopus laevis
Source: Gene Ontology annotations
Aspect: biological process
Evidence codes: IEA electronic annotation

The directed movement of ATP out of a cell or organelle.

Genes annotated directly: acts upstream of or within, IEA (12):
- calhm1.L (calcium homeostasis modulator 1 L homeolog)
- calhm1.S (calcium homeostasis modulator 1 S homeolog)
- calhm2.L (calcium homeostasis modulator 2 L homeolog)
- calhm2.S (calcium homeostasis modulator 2 S homeolog)
- calhm3.L (calcium homeostasis modulator 3 L homeolog)
- calhm3.S (calcium homeostasis modulator 3 S homeolog)
- calhm4.L (calcium homeostasis modulator family member 4 L homeolog)
- calhm4.S (calcium homeostasis modulator family member 4 S homeolog)
- calhm5.S (calcium homeostasis modulator family member 5 S homeolog)
- calhm6.L (calcium homeostasis modulator family member 6 L homeolog)
- slc17a9.L (solute carrier family 17 member 9 L homeolog)
- slc17a9.S (solute carrier family 17 member 9 S homeolog)

Identifier: GO:1904669
Parent terms: is a ATP transport
